renal tubular acidosis, distal, 2, with progressive sensorineural hearing loss
Homo sapiens, GenCC gene-disease validity submissions

Identifier: MONDO:0009968

Genes (1):
- ATP6V1B1 (ATPase H+ transporting V1 subunit B1): strong (autosomal recessive, Ambry Genetics); definitive (autosomal recessive, ClinGen) PMID:9916796 PMID:16174750; strong (autosomal recessive, Labcorp Genetics (formerly Invitae)) PMID:454446 PMID:9916796; definitive (autosomal recessive, G2P) PMID:9916796 PMID:12566520; 2 more

Shown not to apply (1):
- SLC12A7 (solute carrier family 12 member 7): no known disease relationship (unknown, ClinGen) PMID:11976689
